Transcription factor: SETDB2 (SET domain bifurcated histone lysine methyltransferase 2)
Species: Homo sapiens
Database: ChEA3 tissue library, other lower GI
Content: genes co-expressed with the factor in samples of this tissue

Co-expressed genes (300):
TBC1D15 LYSMD3 NUFIP2 MIER1 FHIP2A FBXL3 MOSPD2 CEP120 ZBTB33 SOAT1 TRAPPC6B TMX3 MYSM1 GNPDA2 PEX3 LTN1 ADAM10 ANKRD13C APPBP2 MAP3K2 ETAA1 STXBP3 FPGT LARP4 POLI
MANEA BNIP2 KLHL9 MOB1B UHMK1 ATP11C CHIC1 ZBTB1 ATAD1 HCFC2 WDR26 PLEKHA8 UBE2D3 SNX14 ARPP19 FBXO11 ERGIC2 LIG4 CALM2P2 TBK1 CCNJ DDX6 ZNF655 USPL1 CERT1
RB1 RANBP6 ZNF654 CNEP1R1 TMED8 ZNF25 ZNF449 EXOC8 ZBTB11 PTAR1 RBAK SLC35A5 EPS15 PRKAA1 AFF4 PPP2R5E BMI1 GPR180 STAM2 SLC30A7 SLC30A6 PCMTD1 SLC36A4 JMY RC3H2
SLC33A1 ADAM17 RBMS1 PIGK RECQL MICU2 LEMD3 OTUD4 STRN CCNC EIF2AK2 RCOR3 MTX3 PTPN11 MAP4K3 PRKAR1A E2F6 MINDY3 BPNT2 PHC3 TASOR MTERF3 ZBTB6 UBE2D1 YOD1
TRMT1L CACUL1 IFIT5 IGIP UBA6 DPP8 ZBTB26 CARF PDCD6IP MTMR6 KATNAL1 BTBD1 PURB FAM8A1 PAQR3 ZBTB21 SOCS4 TRUB1 FKTN IREB2 SS18 WASHC4 PAN3 NR2C1 CATSPERE
SMARCAD1 SAXO6 ZFAND5 TRIM23 MAP4K5 TAS2R20 TIGD7 TNKS2 ZDHHC17 EXOC5 ZMPSTE24 TMEM106B GOLT1B AKAP11 ZNF107 QKI SLC25A46 TUBE1 CCDC82 TRPC1 MARCHF7 IKZF5 BBS10 YTHDC2 INTS2
CDC50A ABHD13 SCFD1 ATXN7 SYNJ1 CEPT1 METTL4 RASA1 LRRC40 MAP3K7 TVP23B EFCAB7 CRYZP1 ZNF770 DDX3X SPCS3 ZHX1 RP11-474D14.2 NUP58 CAPZA1 CLOCK YIPF6 NCOA3 SLC19A2 CGGBP1
ZBTB41 OSBPL8 POLR2M FCHO2 C6orf120 ITCH BCLAF1 RCBTB1 OGA BIRC2 BLZF1 OSGIN2 KCTD9 TRMT13 TAS2R14 TRAK2 KTN1 ZFP28 DNAJB14 RB1CC1 ZXDB DCUN1D1 TTC14 RIMOC1 SIRT1
VAMP4 CAPN7 FMR1 DIS3 SNTB2 TMEM168 CEP85L GABPA PPP1CB SOS1 CACNA2D1 CD46 RP11-192M23.1 NAPB RNF146 GUF1 UBA5 RASA2 PPP3R1 HAUS6 AEBP2 RP11-64D22.1 RNF139 ORMDL1 FEZ2
ERO1B FAM76B ATF2 TRAPPC13 CTC-493P15.2 KLHL7 RRM2B BROX PTPN12 TENT2 SCYL2 BRAF IPO7 CH17-258A22.4 WDR36 SUCO NMD3 MBTD1 TBC1D23 WDR44 CLDND1 STYX MFN1 UBXN7 EPM2AIP1
CARNMT1 ZNF24 AGL PPP4R3B FAM199X PAPOLA MTMR7 ZNF17 PRKCI ZC3H7A TRIM33 GTF2A1 CHUK KANSL1L PCMTD2 MAPK8 TBCEL USO1 RBM27 SLC25A36 UBA3 WDR5B ZNF441 CBFB RWDD4
PIK3CA PPP4R1L DCUN1D4 RAB5A RBM7 RPE ZFYVE16 POT1 FBXO30 LATS1 FAM13B EOGT ARL6 DMTF1 TMED5 XPO4 CHM RUFY2 PRPF40A SMIM13 RIOK2 ZNF248 DIMT1 PRDM10 PATE2
